Gene list: Abnormal Gastrocnemius Morphology MP:0003082
Species: Mus musculus
Database: Enrichr library MGI Mammalian Phenotype Level 4 2024
Set type: genes associated with a phenotype
Resource: http://www.informatics.jax.org/

Genes (15):
- Myoz1 (myozenin 1)
- Zfp106 (zinc finger protein 106)
- Sacs (sacsin)
- Cd163 (CD163 antigen)
- Mtm1 (X-linked myotubular myopathy gene 1)
- Hottip (Hoxa distal transcript antisense RNA)
- Meox2 (mesenchyme homeobox 2)
- Capn3 (calpain 3)
- Ano5 (anoctamin 5)
- Fst (follistatin)
- Lmna (lamin A)
- Ret (ret proto-oncogene)
- Emd (emerin)
- Cmya5 (cardiomyopathy associated 5)
- Ttn (titin)
